Organism: Rattus norvegicus
Source: Rat Genome Database disease ontology annotations
Evidence codes: ISO sequence orthology

Genes annotated directly (15):
- Actl6a (actin-like 6A): ISO from ClinVar PMID:25741868
- Coq8b (coenzyme Q8B): ISO from ClinVar
- Cyc1 (cytochrome c-1): ISO from ClinVar PMID:28492532
- Dnm1 (dynamin 1): ISO from OMIA PMID:18806795
- Lmna (lamin A/C): ISO from ClinVar PMID:10908904
- Msl2 (MSL complex subunit 2): ISO from ClinVar
- mt-Cytb (cytochrome b, mitochondrial): ISO from ClinVar PMID:10502593
- Mtfmt (mitochondrial methionyl-tRNA formyltransferase): ISO from ClinVar PMID:21907147
- Phip (PHIP subunit of CUL4-Ring ligase complex): ISO from ClinVar PMID:25741868
- Polg (DNA polymerase gamma, catalytic subunit): ISO from ClinVar PMID:26467025
- Pten (phosphatase and tensin homolog): ISO from ClinVar PMID:21828076
- Ryr1 (ryanodine receptor 1): ISO from ClinVar PMID:25741868
- Slc25a32 (solute carrier family 25 member 32): ISO from OMIM; ISO from ClinVar PMID:25741868
- Syne1 (spectrin repeat containing nuclear envelope protein 1): ISO from ClinVar
- Vps13d (vacuolar protein sorting 13 homolog D): ISO from ClinVar PMID:25741868

Disease: Exercise Intolerance
A symptom primarily found in cardiorespiratory disorders. It is also a common symptom in chronic fatigue syndrome.
Identifier: DOID:9006878
Synonyms: SLC25A32-RELATED CONDITION
Parent terms: is a Signs and Symptoms
